Organism: Mus musculus
Source: Gene Ontology annotations
Aspect: biological process
Evidence codes: IEA electronic annotation; ISO sequence orthology

Genes annotated directly (2):
- Yars1: acts upstream of or within, ISO | involved in, IEA; ISO
- Yars2: involved in, IEA

GO term: tyrosyl-tRNA aminoacylation
The process of coupling tyrosine to tyrosyl-tRNA, catalyzed by tyrosyl-tRNA synthetase. The tyrosyl-tRNA synthetase is a class-I synthetase. The activated amino acid is transferred to the 2'-OH group of a tyrosine-accetping tRNA. The 2'-O-aminoacyl-tRNA will ultimately migrate to the 3' position via transesterification.
Identifier: GO:0006437
Parent terms: is a tRNA aminoacylation for protein translation
Child terms with annotated genes: mitochondrial tyrosyl-tRNA aminoacylation (1)
